microRNA set: CTDP1
Species: Homo sapiens
Database: miEAA, NPInter mature

microRNAs (1):
hsa-miR-193b-3p
